# fibers

Organism: Homo sapiens
Source: Harmonizome dataset GeneRIF Biological Term Annotations
Set type: biological term
Association: gene-biological term associations from literature-supported statements describing functions of genes
Measurement: association by literature curation

Genes (252):
ABCC6, ACTA2, ACTB, ACTN1, ACTN3, ADAM10, ADAMTSL4, ADCYAP1, ADRA1A, ADRB2, AGAP1, APBB1, APOC2, APP, ARF6, ARHGAP1, ARHGEF1, ATP2A1, ATP2A2, BACE1, BACE2, BDKRB2, BRCA1, CACNA1S, CALB2,
CALCA, CALCRL, CALD1, CALM1, CAPN3, CARTPT, CAV3, CCKAR, CCKBR, CD151, CD274, CD36, CDK14, CDK5R2, CENPE, CHAF1A, CLU, CNR1, COL1A1, COL2A1, COL3A1, COQ10A, CRYAB, CRYGD, CSF3,
CX3CL1, CXCL1, CXCL11, CXCL2, CXCL3, CXCL8, DAPK1, DIAPH3, DLC1, DMD, DNAJB2, DNM2, DPP6, DYSF, EDN1, ELN, EMILIN1, F2RL1, FABP4, FBLN5, FBN1, FBN2, FGA, FGF2, FGG,
FHOD1, FLNA, GAA, GAD1, GAP43, GFAP, GFRA2, GH1, GJC3, GLB1, GNRH1, GRM3, GRP, H4C16, HBB, HBG2, HIF1A, HMGB1, HSP90AA1, HSPA4, HSPB1, IAPP, IGF1, IL13, IL1B,
IL31RA, IL6, ITGA3, ITGAV, ITGB5, ITPR1, JAG1, KANK1, KDR, KIF15, KISS1, KLC3, KLF2, KRIT1, LAMC1, LIMA1, LMOD1, LOX, LOXL1, LPAR1, LRP4, LRP6, LTBP2, MAP1LC3A, MAPK11,
MAPT, MB, MFAP2, MFAP5, MICAL1, MICAL2, MIP, MME, MMP2, MPRIP, MT-CO2, MT-CO3, MT-ND1, MTM1, MYH1, MYH7, MYH7B, MYH9, MYOC, NAA20, NAA25, NCAM1, NEB, NEWENTRY, NFATC1,
NFE2L2, NGF, NOS1, NPM1, NPY, NRTN, NTF3, NTRK1, OFD1, OXT, P2RX3, P2RY1, P2RY11, P2RY4, PALLD, PARD6A, PDCD5, PDLIM1, PDLIM7, PDYN, PENK, PLIN2, PLN, PNPLA2, PPARGC1A,
PRDX1, PRG2, PRKAA1, PRKAB1, PRKAG2, PRKCA, PRKCH, PRKCZ, PTCH1, PTH2R, PTK2, RAC1, RAP1GAP, RCC2, RET, RHOA, RND1, RND2, RND3, RYR1, S100A13, S100A4, S100A5, SEMA3A, SEMA3C,
SEMA3F, SEPTIN2, SERPINB5, SLC2A12, SLC2A4, SLC2A5, SLC5A7, SLN, SMN1, SNCA, SPARC, SPRED1, SQSTM1, STARD13, STK35, SUMO2, SUMO3, SYNM, TAC1, TAC3, TESK1, TGFB1, TGM2, TH, THAP1,
THBS1, TK2, TNNC1, TNNI3, TNNT2, TNS2, TOR1A, TPM1, TPM2, TRIP6, TRPM4, TRPM8, TRPV1, TRPV2, UBXN11, UCHL1, UCP3, UTRN, VASP, VCL, VDAC2, VDAC3, VEGFA, VIP, VWF,
ZNF469, ZYX
